Organism: Canis lupus familiaris
Source: Gene Ontology annotations
Aspect: molecular function
Evidence codes: IBA biological aspect of ancestor; IEA electronic annotation

Genes annotated directly (3):
- EXT1 (exostosin glycosyltransferase 1): enables, IBA
- EXTL1 (exostosin like glycosyltransferase 1): enables, IBA
- LARGE2 (LARGE xylosyl- and glucuronyltransferase 2): enables, IBA; IEA

Genes annotated directly: enables, IEA; IBA (4):
B4GAT1, LOC119874463, UGT2B31, LOC119874465

Genes annotated directly: enables, IEA (7):
LOC119876946, LARGE1, UGT3A2, LOC119874467, UGT1A6, B3GAT3, ACCS

Further genes annotated to more specific terms (6):
B3GAT1 B3GAT2 CHPF CHPF2 CHSY1 CHSY3

GO term: glucuronosyltransferase activity
Catalysis of the reaction: glucuronate acceptor + UDP-alpha-D-glucuronate = acceptor beta-D-glucuronoside + H+ + UDP.
Identifier: GO:0015020
Parent terms: is a UDP-glycosyltransferase activity; is a hexosyltransferase activity
Child terms with annotated genes: galactosylgalactosylxylosylprotein 3-beta-glucuronosyltransferase activity (3); N-acetylglucosaminyl-proteoglycan 4-beta-glucuronosyltransferase activity (1); N-acetylgalactosaminyl-proteoglycan 3-beta-glucuronosyltransferase activity (4)
